nectary
Homo sapiens, Harmonizome dataset TISSUES Text-mining Tissue Protein Expression Evidence Scores

A plant gland that secretes nectar. (BRENDA Tissue and Enzyme Source Ontology, BTO_0000357)

Set type: tissue
Association: protein-tissue associations from automated text-mining of biomedical literature
Measurement: association by text-mining

Genes (194):
SLC6A16, SLC6A9, SLC6A5, SLC6A18, BOLL, SLC6A17, SLC6A12, SLC6A13, ZNF346, PCSK2, SLC6A14, RPS16, SLC6A20, SLC6A15, ISYNA1, IREB2, SLC6A11, MYB, SLC6A8, SLC6A19, MRC1, ADH4, UGDH, ADH1A, ADH1B,
SLC6A6, SLC6A3, KLK15, EFNB1, GUSB, MATK, C20orf144, ACO2, MGAM, NOX1, NKX6-2, SLC6A2, SLC6A7, IL21R, DERA, SLC6A1, GPI, FGD1, HGS, CALR, TARBP2, SKAP2, PIGY, C21orf91, AGPS,
INS, GBE1, CS, SLC6A4, CSPP1, HK1, CAT, GPX1, CBS, GOT1L1, GPX5, ZBTB32, GPX4, PSTPIP1, ZNF347, BRIX1, SPAG1, GSTA4, VAT1, ADGRG6, SNN, FYRD1, ADH5, RNASET2, COLQ,
FBLIM1, MVD, RBBP9, CHM, GPT2, SOD2, ZNF410, CAPN1, CPT2, GML, BLOC1S6, GSR, RUVBL1, ALB, PLS1, INPP4B, C1QTNF12, MUSTN1, POLG2, AFG2A, ITGA2, WWOX, LXN, GPT, CLK1,
MLN, FEZF1, TRIM37, ACAA2, NUTF2, FLNA, MARS1, ZNF224, PSD, ARPP21, CORT, GOT1, TRIM47, ANXA5, WDFY2, GFER, VCP, PFKM, NPY1R, GOT2, COPS2, OSTC, NBPF1, ACOT13, AADAT,
ARHGDIB, LAX1, INA, GSTA3, FEZF2, GSTA2, GSTA1, HAND1, PGLS, METAP2, TSPO, MMP11, STING1, SMPD1, CA10, TSKU, ENO3, CAND2, REEP5, EEF2, IMPA1, SI, TAF8, CDH4, DICER1,
GET4, MCOLN1, MTSS1, CFI, SH3BP5, PTPRN2, IRF6, MPO, DLD, PRRC2A, IFITM2, RAB8A, CASP3, TSC2, CRP, PPP1R12A, TRDN, MRE11, LYZ, GCDH, GGT2P, CSN1S1, INSR, PPIF, KRT3,
PER1, SUMF2, HPGDS, FEN1, APOLD1, GGT1, FGF7, CA2, F2, TXNIP, GPANK1, ALAS1, FOXG1, PIK3CG, SCX, ANPEP, CTSC, CFB, RPTOR
